Organism: Homo sapiens
Source: MSigDB 2026.2.Hs, GO cellular component

Members (235):
ABHD12, ABHD6, ACKR1, ACVR1, ACVR1B, ACVR1C, ACVR2A, ACVR2B, ACVRL1, ALCAM, APBB1IP, B2M, BIRC2, BMP2, BMPR1A, BMPR1B, CACNG2, CACNG3, CACNG4, CACNG5, CACNG7, CACNG8, CALCR, CALCRL, CD247,
CD3D, CD3E, CD3G, CD4, CD40, CD6, CD79A, CD79B, CD8A, CD8B, CEACAM1, CHRFAM7A, CHRNA1, CHRNA10, CHRNA2, CHRNA3, CHRNA4, CHRNA5, CHRNA6, CHRNA7, CHRNA9, CHRNB1, CHRNB2, CHRNB3, CHRNB4,
CHRND, CHRNE, CHRNG, CHUK, CMKLR1, CMKLR2, CNIH2, CNIH3, CNTFR, CPT1C, CSF2, CSF2RA, CSF2RB, CXCL8, CXCR1, CXCR2, DIABLO, DLG4, DRD1, DRD2, EMILIN1, EPS8, ERBB2, ERBB3, FLNA,
GABBR1, GABBR2, GP1BA, GP1BB, GP5, GP9, GPR156, GRIA1, GRIA2, GRIA3, GRIA4, GRID1, GRID2, GRIK1, GRIK2, GRIK3, GRIK4, GRIK5, GRIN1, GRIN2A, GRIN2B, GRIN2C, GRIN2D, GRIN3A, GRIN3B,
GRM1, HFE, HJV, HTR3A, HTR3B, HTR3C, HTR3D, HTR3E, HTRA2, IFNL1, IFNLR1, IGF1R, IGHE, IGHM, IKBKB, IL10RB, IL12A, IL12B, IL12RB1, IL12RB2, IL13, IL13RA1, IL18, IL18R1, IL18RAP,
IL1A, IL1B, IL1R1, IL1R2, IL1RAP, IL2, IL20, IL20RA, IL20RB, IL22RA1, IL23A, IL23R, IL27RA, IL2RA, IL2RB, IL2RG, IL3, IL3RA, IL4, IL4R, IL5, IL5RA, IL6, IL6R, IL6ST,
INS, INSR, INSRR, IRS1, ITGA1, ITGA10, ITGA11, ITGA2, ITGA2B, ITGA3, ITGA4, ITGA5, ITGA6, ITGA7, ITGA8, ITGA9, ITGAD, ITGAE, ITGAL, ITGAM, ITGAV, ITGAX, ITGB1, ITGB2, ITGB3,
ITGB4, ITGB5, ITGB6, ITGB7, ITGB8, ITGBL1, JAK1, JAK2, LIFR, LIME1, LYN, NRN1, OLFM2, OLFM3, OSMR, PSG9, PTK2B, PTPN6, RAMP1, RAMP2, RAMP3, RARRES2, RNF31, SACM1L, SDCBP,
SHISA6, SHISA8, SHISA9, SKAP1, STXBP5, SYK, TAS1R2, TAS1R3, TF, TFR2, TFRC, TGFB1, TGFB3, TGFBR1, TGFBR2, TLR1, TLR2, TLR6, TRAC, TRAF2, TRAF3, TRAF5, TRAF6, TRAT1, TRAV27,
TRBC1, TRBC2, TRBV19, TRDC, TRGC1, TRGC2, TYK2, VWC2, VWC2L, ZAP70

Gene set: GOCC_PLASMA_MEMBRANE_SIGNALING_RECEPTOR_COMPLEX
plasma membrane signaling receptor complex
Exact source: GO:0098802
